congenital myasthenic syndrome 1B
Danio rerio, Alliance of Genome Resources disease annotations

A congenital myasthenic syndrome characterized by defects in postsynaptic neuromuscular junctions with early-onset progressive muscle weakness that has material basis in mutation in the CHRNA1 gene on chromosome 2q.

Identifier: DOID:0110662
Synonyms: CMS1B; congenital myasthenic syndrome 1B, fast-channel
Parent terms: is a autosomal dominant disease; is a autosomal recessive disease; is a Congenital Myasthenic Syndrome, Fast-Channel
Evidence codes: IEA electronic annotation

Associated genes (1):
- chrna1 (cholinergic receptor nicotinic alpha 1 subunit): implicated via orthology, IEA based on CHRNA1 (Hsa)
